lipid storage
Nakaseomyces glabratus CBS 138, Gene Ontology annotations

The accumulation and maintenance in cells or tissues of lipids, compounds soluble in organic solvents but insoluble or sparingly soluble in aqueous solvents. Lipid reserves can be accumulated during early developmental stages for mobilization and utilization at later stages of development.

Identifier: GO:0019915
Synonyms: lipid retention; retention of lipids; sequestration of lipids; storage of lipids
Parent terms: is a nutrient storage
Child terms with annotated genes: lipid droplet formation (3)
Aspect: biological process
Evidence codes: IEA electronic annotation

Genes annotated directly: acts upstream of or within, IEA (4):
CAGL0F07689g, CAGL0H07117g, CAGL0I00330g, CAGL0L08514g

Further genes annotated to more specific terms (3):
CAGL0I05786g, CAGL0J03674g, CAGL0M10571g
